Organism: Mus musculus
Source: miEAA, GO Annotations indirect mature

microRNAs (7):
mmu-miR-24-3p, mmu-miR-34b-5p, mmu-let-7b-5p, mmu-miR-126a-5p, mmu-miR-340-5p, mmu-miR-181a-5p, mmu-miR-124-3p

microRNA set: regulation of Rac protein signal transduction (GO:0035020)
